Gene list: PE(18:0/18:0)
Species: Homo sapiens
Database: Harmonizome dataset HMDB Metabolites of Enzymes
Link: http://www.hmdb.ca/metabolites/HMDB08991
Set type: metabolite
Association: protein-metabolite associations by manual literature curation
Measurement: association by literature curation

Genes (42):
- PLA2G2E (phospholipase A2 group IIE)
- PLD2 (phospholipase D2)
- PEMT (phosphatidylethanolamine N-methyltransferase)
- PLSCR1 (phospholipid scramblase 1)
- PLA2G3 (phospholipase A2 group III)
- PLA2G10 (phospholipase A2 group X)
- PLSCR5 (phospholipid scramblase family member 5)
- ATP10B (ATPase phospholipid transporting 10B (putative))
- PLSCR3 (phospholipid scramblase 3)
- PLSCR2 (phospholipid scramblase 2)
- PLD1 (phospholipase D1)
- ATP11C (ATPase phospholipid transporting 11C (ATP11C blood group))
- PLTP (phospholipid transfer protein)
- ATP8B1 (ATPase phospholipid transporting 8B1)
- ATP8B2 (ATPase phospholipid transporting 8B2)
- ATP8A1 (ATPase phospholipid transporting 8A1)
- ATP8B4 (ATPase phospholipid transporting 8B4 (putative))
- ATP10D (ATPase phospholipid transporting 10D (putative))
- PLA2G6 (phospholipase A2 group VI)
- SELENOI (selenoprotein I)
- PLA2G1B (phospholipase A2 group IB)
- ATP11A (ATPase phospholipid transporting 11A)
- ATP11B (ATPase phospholipid transporting 11B (putative))
- PLA2G12B (phospholipase A2 group XIIB)
- PLD3 (phospholipase D family member 3)
- NAPEPLD (N-acyl phosphatidylethanolamine phospholipase D)
- PLA2G4B (phospholipase A2 group IVB)
- PLD4 (phospholipase D family member 4)
- ATP8A2 (ATPase phospholipid transporting 8A2)
- ATP9A (ATPase phospholipid transporting 9A)
- PEBP1 (phosphatidylethanolamine binding protein 1)
- PLA2G2F (phospholipase A2 group IIF)
- CEPT1 (choline/ethanolamine phosphotransferase 1)
- ATP10A (ATPase phospholipid transporting 10A (putative))
- ATP8B3 (ATPase phospholipid transporting 8B3)
- PLSCR4 (phospholipid scramblase 4)
- ABHD4 (abhydrolase domain containing 4, N-acyl phospholipase B)
- PLA2G2D (phospholipase A2 group IID)
- PISD (phosphatidylserine decarboxylase)
- PLA2G5 (phospholipase A2 group V)
- PLA2G4A (phospholipase A2 group IVA)
- PEBP4 (phosphatidylethanolamine binding protein 4)
